Pathway: Wnt signaling pathway
Species: Mus musculus
Database: PANTHER Pathway, Enrichment Map gene sets
Identifier: P00057
Note: members projected from human orthologs

Genes (237):
Cdh20, Crebbp, Pcdh10, Csnk2b, Cdh7, Pcdhac2, Dact1, Siah2, Cdh5, Pcdhb15, Lrp5, Prkcb, Csnk1a1, Cdh17, Smarcd2, Csnk1d, Fzd10, Wnt9b, Pcdh15, Hdac2, Prkcq, Nfatc4, Pcdha1, Pcdh8, Fat2,
Ppp3r2, Ppp3cb, Pcdhga11, Pygo1, Smarca2, Ppp2r5a, Prkcg, Smad5, Nfatc1, Ctnna3, Prkce, Gsk3b, Gna11, Pcdh7, Csnk2a2, Smarcd1, Smarca5, Pcdhga12, Pcdhb1, Ctnnal1, Lef1, Wnt1, Pcdhb17, Ppp2r5b, Wnt2,
Fzd6, Smarce1, Pcdh18, Nfatc3, Wnt3a, Ppp2ca, Smarca4, Pcdha12, Arid1a, Wnt4, Ctnna1, Cdh10, Celsr2, Pcdhgc3, Pcdhga5, Fzd8, Pcdhgc5, Pcdh1, Hltf, Chd1l, Ppp3r1, Pcdha11, Ep300, Gnb2, Pcdhac1,
Arrb2, Smarcc1, Fstl1, Gng4, Ep400, Smarcal1, Cdh2, Kremen2, Smarcd3, Pcdhgb7, Pcdhga1, Pygo2, Wnt5b, Cdh22, Pcdhgc4, Pcdhb3, Cdh6, Pcdhb2, Pcdhga8, Kremen1, Tbl1xr1, Pcdhb19, Gng12, Tle6, Pcdhb13,
Cdh4, Ppp2r5e, Pcdh19, Wnt5a, Fzd3, Smad1, Celsr1, Pcdha8, Ppp2r5d, Gng7, Cdh15, Nlk, Pcdha10, Cdh11, Wnt9a, Fzd9, Csnk1g3, Cdh1, Btrc, Hdac8, Pcdh12, Pcdhgb6, Gng3, Ctnnb1, Wnt11,
Wnt8b, Cdh8, Tle3, Cdh24, Pcdhga7, Smarca1, Fzd4, Wnt10b, Fbxw11, Pcdh20, Dvl2, Cdh12, Tle4, Hdac3, Pcdhb10, Pcdhga6, Pcdhb22, Prkcz, Hells, Pcdhga3, Smad4, Plcb1, Plcb4, Pcdhb18, Hdac1,
Fzd5, Pcdha7, Sag, Pcdhb20, Srcap, Wnt3, Wnt6, Pcdhgb4, Ankrd6, Pcdhb5, Fat3, Lrp6, Pcdha4, Nfatc2, Csnk1e, Ppp3ca, Ppp3cc, Arrb1, Ppp2r5c, Pcdha2, Itpr1, Gnb1, Gna14, Prkch, Siah1a,
Gnb4, Itpr2, Cdhr1, Fzd7, Gng10, Pcdhga2, Pcdha6, Cdh9, Itpr3, Ino80, Gng13, Plcb2, Ppp2cb, Bcl9, Wnt7a, Pcdh9, Pcdhb21, Gnb3, Ctnna2, Prkcd, Pcdhgb2, Wnt8a, Pcdha5, Dvl1, Prkci,
Wnt10a, Cdh23, Pcdhb16, Cdh3, Arr3, Smarcb1, Pcdha3, Tcf7l2, Tbl1x, Pcdhga10, Csnk1g2, Dvl3, Pcdh11x, Wnt16, Smarcc2, Fzd1, Gng2, Wnt7b, Plcb3, Tle2, Celsr3, Gnaq, Gng8, Cdhr2, Wnt2b,
Tle1, Prkca, Fzd2, Pcdha9, Pcdhgb1, Tcf7l1, Fat1, Cdh19, Cdh16, Axin1, Dchs1, Cdh13
